Transcription factor: ZNF366 (zinc finger protein 366)
Species: Homo sapiens
Database: ChEA3 tissue library, ovary
Content: genes co-expressed with the factor in samples of this tissue

Co-expressed genes (300):
GRAPL, CD52, HINT1P1, MTMR9LP, CTSG, AMT, CCNG1P1, ZMYND15, GLDCP1, SYNE3, CYP2T3P, SH3GL1P3, NANOGP4, ZAP70, GIMAP3P, CH17-60O17.4, AC013442.1, AC010904.1, FLCN, MTHFD2P3, AC007562.1, AP000568.2, KCNJ5, WNT2B, NR2E1,
SKA1, AC017035.2, CD72, PTMAP5, CIBAR1P2, RAMP3, SCP2D1, CTD-2207L17.1, MYH11, RP11-324J13.3, AC027682.1, C22orf39, ARRB1, ACHE, SPATA2P1, IRF8, CLK2, CD300C, TEX22, DLGAP3, HMGB3P2, MTCO3P40, FCHSD1, ADAM24P, AC115617.2,
ACP5, Z95114.7, LSP1, CD4, TMCO4, PTGIR, OR8K4P, RP11-549B18.3, SUPT20HL2, SDHCP4, VDAC2P1, RP5-1059H15.1, ARHGAP25, RP11-43P8.2, CYP4F27P, CD19, AC098817.5, CCL19, PA2G4P2, H4C12, LRRC32, ARHGAP42P2, AZGP1P2, AC096664.2, RP11-30B1.1,
UGT1A2P, FTH1P2, AC098824.6, AC018865.5, TTC36, LLNLR-304A6.2, TPM3P2, KY, MPEG1, TECPR1, NRROS, RAD23BP1, GOLGA6L10, OR7E41P, LGALS9DP, TMC6, AC018738.2, RP11-340I6.5, SLC9A3P1, MSANTD1, PTGES3P1, CORO1A, MAP4K1, SLC20A1P3, OR13Z1P,
MRNIP, TSPOAP1, CTD-2085J24.5, ADCY7, WFDC1, AMD1P4, RP11-548K12.2, RP11-861L17.2, AC106901.1, AC241585.1, TRAV8-4, GUCY2GP, HNRNPA3P10, AC007325.1, NCKAP1L, HSPB1, UBE2V2P3, IRF5, OR1X1P, SPATA17, DDX50P1, CCT8P1, IGHMBP2, AC002519.6, C10orf71,
TMEM25, YRDCP1, PCMTD1P1, XPNPEP3, RGS13, RP11-812E19.10, LMNTD2, PLXDC1, ZBTB8B, OR9G2P, CDK2AP2P2, MYO1G, RP11-119H12.1, PLIN2, EEF1A1P3, HMCN2, FBRSL1, ARHGEF10L, CTD-2533K21.3, SLITRK2, GBP5, ZNF90P3, RP11-823P9.3, MLLT6, BMF,
RPLP1P13, MTMR12, TFEB, FLT1, ZNF157, IL4R, RUNDC1, APLNR, CTD-2651B20.4, CARD11, BCL2L10, RP11-667M19.9, CDK18, RP11-472F14.4, OR52L1, MTND3P4, LILRB1, OLR1, AMBRA1, HMGB3P1, NXT1P1, PTPN6, PZP, BAK1P2, LIN28AP1,
FBXW11P1, ECHDC2, PCMTD1P2, PDLIM1P4, ATP2A3, KRT18P8, ZC3H12D, ZNF540, PNPLA4, CCDC102A, RP11-99E15.3, DOCK6, CTD-2410N18.5, SCML4, CLEC1B, RP1-37E16.12, PDGFRB, EEF1B2P3, PLEKHM1, TMEM127, CPAMD8, TEX12, SPHAR, NLGN4Y, ENGASE,
PGAM5P1, MVB12B, RP11-872D17.8, AC069368.3, CASP16P, WDFY4, TNS1, CKS1BP6, KCNK17, MST1, MFNG, CTD-2207O23.3, RPL6P30, TMPPE, ODR4, STIM1, KRR1P1, CTD-2015B23.2, CADM3, PI16, DPF3, PEX16, RP11-735A19.2, H2BC27P, KCNN2,
CHORDC2P, LEMD2, MASP1, RP5-1022E24.6, RP13-726E6.2, RP11-536C10.1, RPL21P5, SOX14, LRRC37A14P, KLHL26, STAB1, ACACB, CTC-281F24.3, TNFRSF13C, CD3D, NOTCH4, HSP90B2P, ALG1L3P, SNHG28, ATP1B4, ZCCHC4, NKX2-2, RP11-206P5.2, KARS1P1, SPIDR,
PDE4C, MGAT4C, CCL16, CH17-124M20.1, C3, OR10H2, RP5-1099C19.2, GIMAP1-GIMAP5, DPEP2, OR7E125P, GVQW1, KHDC1, POU2F2, PCP2, PPP1R11, USE1, INPP5D, RP11-274B21.1, C20orf202, RP11-490G8.1, NLRC3, ACE, ELMOD3, RP11-252A24.2, DGKA,
TMC8, RFPL2, DCLK3, SYNPO2L, FGD5, DISP1, NLRC5, FAM180B, IL18RAP, MOS, CDK15, DUX4L35, CLSTN3, ACTR1B, CHMP4BP1, RP11-143E21.1, FOXN3P1, ZNF317P1, EIF3K, GREM2, S1PR3, ACAP1, ALDH8A1, CDH8, CD99P1
